# epithelial cell of wing disc

Organism: Drosophila melanogaster
Source: FlyBase phenotype annotations (phenotypic class, or the anatomical structure affected)

Any epithelial cell (FBbt:00000124) that is part of some wing disc epithelium proper (FBbt:00058161).

Genes whose perturbation gives this phenotype (4):
- Cirl (Calcium-independent receptor for alpha-latrotoxin): Cirl<KO.attP.w-> (somatic clone) PMID:33932333
- Dis3l2 (Dis3 like 3'-5' exoribonuclease 2): Dis3l2<12> (increased number) PMID:33370287
- disp (dispatched): disp<S037707> PMID:34890558
- promL (prominin-like): promL<A3-1> PMID:34890558

Identifier: FBbt:00058173
Parent terms: is a imaginal disc epithelial cell; part of wing disc epithelium proper
